Relations of Homo sapiens TRIM16 in curated interaction databases, through Pathway Commons

TRIM16 interacts with ACD (IntAct/BioGRID) [PMID 21044950]; APP (BioGRID) [PMID 21832049]; ARFGEF1 (BioGRID) [PMID 35831314]; ASIC2 (HPRD) [PMID 10842183]; ATG16L1 (BioGRID) [PMID 27693506]; BECN1 (BioGRID) [PMID 27693506]; CCDC22 (BioGRID) [PMID 33961781]; CCR1 (BioGRID) [PMID 33961781]; CFTR (IntAct) [PMID 35156780]; CLUH (BioGRID) [PMID 22863883]; CSNK2A1 (HPRD) [PMID 9886053]; CUL4A (BioGRID) [PMID 27693506]; CUL5 (BioGRID) [PMID 27693506]; DEPTOR (BioGRID) [PMID 27693506]; DLG4 (HPRD) [PMID 15317815]; E2F1 (IntAct/BioGRID) [PMID 20729920]; GOPC (HPRD) [PMID 15317815]; HNRNPF (BioGRID) [PMID 35831314]; HSP90AB2P (BioGRID) [PMID 22863883]; HSPH1 (BioGRID) [PMID 35831314]; KIF1B (BioGRID) [PMID 35831314]; KIF5B (BioGRID) [PMID 35831314]; KLC1 (BioGRID) [PMID 35831314]; LARP1 (BioGRID) [PMID 35831314]; LGALS2 (BioGRID) [PMID 27693506].
TRIM16 interacts with LGALS3 (BioGRID) [PMID 27693506]; MAGI1 (HPRD) [PMID 15317815]; MAPK1 (BioGRID) [PMID 36736316]; MAPK3 (BioGRID) [PMID 36736316]; MBNL1 (BioGRID) [PMID 33961781]; MCM7 (BioGRID) [PMID 22863883]; MCMBP (BioGRID) [PMID 35831314]; MOV10 (BioGRID) [PMID 22658674]; NRBP1 (BioGRID) [PMID 35831314]; NUP62 (BioGRID) [PMID 33961781]; NXF1 (BioGRID) [PMID 22658674]; OPTN (IntAct/BioGRID) [PMID 28514442]; PATJ (HPRD) [PMID 11872753]; PBK (BioGRID) [PMID 35831314]; PDIA4 (BioGRID) [PMID 35831314]; PINK1 (BioGRID) [PMID 33961781]; POT1 (IntAct/BioGRID) [PMID 21044950]; PPP1CA (BioGRID) [PMID 35831314]; PPP3CB (BioGRID) [PMID 27693506]; PSMC5 (BioGRID) [PMID 35831314]; RABGAP1 (BioGRID) [PMID 35831314]; RAD50 (BioGRID) [PMID 35831314]; RRAGB (BioGRID) [PMID 27693506]; RRAGD (BioGRID) [PMID 27693506]; SETDB1 (IntAct/HPRD) [PMID 16169070].
TRIM16 interacts with SLC39A4 (BioGRID) [PMID 33961781]; STOM (HPRD) [PMID 15471860]; TERF1 (IntAct/BioGRID) [PMID 21044950]; TFEB (BioGRID) [PMID 27693506]; TINF2 (IntAct/BioGRID) [PMID 21044950]; TOM1L1 (HPRD) [PMID 15317815]; TOMM34 (BioGRID) [PMID 22863883]; TRIM16L (IntAct/BioGRID) [PMID 26186194, 28514442, 33961781]; TRIM67 (BioGRID) [PMID 36215168]; TRIM7 (BioGRID) [PMID 33961781]; UCHL5 (BioGRID) [PMID 35831314]; ULK1 (BioGRID) [PMID 27693506]; USP38 (BioGRID) [PMID 33961781]; VIM (IntAct/BioGRID) [PMID 20729920].